GO0071356 cellular response to tumor necrosis factor
Rattus norvegicus, miEAA, miRWalk GO mature

microRNAs (1):
- rno-miR-214-3p
